# Protein-lysine acetyltransferases (KAT)

Organism: Drosophila melanogaster
Source: FlyBase gene groups

Histone acetyltransferases (HAT) (12):
nej Atac2 Tip60 Gcn5 mof Naa60 chm CG1894 enok Taf1 Hat1 Naa40

Unclassified protein-lysine acetyltransferases (KAT-U) (3):
Elp3 TfIIB eco

Tubulin n-acetyltransferases (TN-ACT) (2):
- Atat (alpha-tubulin acetylase)
- lky (leaky)

Identifier: FBgg0000317
Parent terms: subgroup of N-acetyltransferases (NACTT)
Child terms with annotated genes: Histone acetyltransferases (HAT) (12); Unclassified protein-lysine acetyltransferases (KAT-U) (3); Tubulin n-acetyltransferases (TN-ACT) (2)
